Organism: Mus musculus
Source: Enrichr library MGI Mammalian Phenotype 2017
Set type: genes associated with a phenotype

Genes (28):
Acan, Acp2, Bub1b, Chd2, Cisd2, Clec3b, Clp1, Col10a1, Col5a2, Flnb, Hapln1, Hip1, Kif1b, Mbnl2, Mmp14, Neu1, Nfix, Nsun2, Pitx2, Rbm38, Runx3, Sh3pxd2b, Sirt6, Sms, Sqstm1,
Thbs1, Trp53, Uncx

Gene list: MP:0000162 lordosis
